Organism: Xenopus tropicalis
Source: Gene Ontology annotations
Aspect: biological process
Evidence codes: IBA biological aspect of ancestor; IEA electronic annotation; ISS sequence or structural similarity

Genes annotated directly (2):
- rpa2 (replication protein A2): acts upstream of or within, ISS
- usp47 (ubiquitin specific peptidase 47): acts upstream of or within, ISS

Genes annotated directly: acts upstream of or within, IEA | involved in, IBA (6):
mpg, mutyh, neil1, neil2, neil3, xrcc1

Genes annotated directly: acts upstream of or within, IEA (6):
fen1, nthl1, ogg1, smug1, tdg, ung

Genes annotated directly: involved in, IBA (10):
- polb (polymerase (DNA directed), beta)
- apex1
- pnkp (polynucleotide kinase 3'-phosphatase)
- rpa3 (replication protein A3)
- XB5765667 (uncharacterized XB5765667)
- LOC100491855
- apex2 (apurinic/apyrimidinic endodeoxyribonuclease 2)
- xndc1n (XRCC1 N-terminal domain containing 1, N-terminal like)
- xpa (xeroderma pigmentosum, complementation group A)
- huwe1 (HECT, UBA and WWE domain containing E3 ubiquitin protein ligase 1)

Further genes annotated to more specific terms (2):
- pold1 (polymerase (DNA directed), delta 1, catalytic subunit)
- pole (polymerase (DNA directed), epsilon, catalytic subunit)

GO term: base-excision repair
In base excision repair, an altered base is removed by a DNA glycosylase enzyme, followed by excision of the resulting sugar phosphate. The small gap left in the DNA helix is filled in by the sequential action of DNA polymerase and DNA ligase.
Identifier: GO:0006284
Synonyms: BER
Parent terms: is a DNA repair
Child terms with annotated genes: base-excision repair, AP site formation (4); base-excision repair, gap-filling (2)
